Organism: Homo sapiens
Source: Harmonizome dataset GO Cellular Component Annotations 2015
Set type: cellular component

Genes (5):
- CHRAC1 (chromatin accessibility complex subunit 1)
- POLE (DNA polymerase epsilon, catalytic subunit)
- POLE2 (DNA polymerase epsilon 2, accessory subunit)
- POLE3 (DNA polymerase epsilon 3, accessory subunit)
- POLE4 (DNA polymerase epsilon 4, accessory subunit)

Set: epsilon dna polymerase complex
A heterotetrameric DNA polymerase complex that catalyzes processive DNA synthesis in the absence of PCNA, but is further stimulated in the presence of PCNA. The complex contains a large catalytic subunit and three small subunits, and is best characterized in Saccharomyces, in which the subunits are named Pol2p, Dpb2p, Dpb3p, and Dpb4p. Some evidence suggests that DNA polymerase epsilon is the leading strand polymerase; it is also involved in nucleotide-excision repair and mismatch repair. (Gene Ontology, GO_0008622)
Link: http://amigo.geneontology.org/amigo/term/GO:0008622
